Organism: Homo sapiens
Source: Gene Ontology annotations
Aspect: cellular component
Evidence codes: IBA biological aspect of ancestor; IDA direct assay; IEA electronic annotation; IPI physical interaction

Genes annotated directly (2):
- ITGAV: part of, IDA PMID:22278742; IPI PMID:25383667; IEA
- ITGB6: part of, IDA PMID:22278742; IPI PMID:25383667; IBA; IEA

GO term: integrin alphav-beta6 complex
An integrin complex that comprises one alphav subunit and one beta6 subunit.
Identifier: GO:0034685
Synonyms: alphav-beta6 integrin complex
Parent terms: is a integrin complex
